sensory perception
Gallus gallus, Gene Ontology annotations

The series of events required for an organism to receive a sensory stimulus, convert it to a molecular signal, and recognize and characterize the signal. This is a neurological process.

Identifier: GO:0007600
Parent terms: is a nervous system process
Child terms with annotated genes: sensory perception of chemical stimulus (258); sensory perception of pain (28); detection of stimulus involved in sensory perception (271); sensory perception of temperature stimulus (7); sensory perception of light stimulus (73); sensory perception of mechanical stimulus (68); equilibrioception (6); sensory perception of itch (1)
Aspect: biological process
Further genes annotated only to more specific terms: 410
Evidence codes: IBA biological aspect of ancestor; IEA electronic annotation

Genes annotated directly (4):
- ARR3 (arrestin 3): involved in, IBA
- LOC107051449 (beta-arrestin-1): involved in, IBA
- NXNL2 (nucleoredoxin-like 2): involved in, IEA
- SAG (S-antigen visual arrestin): involved in, IBA
